ZNF474 (zinc finger protein 474)
Homo sapiens, ChEA3 tissue library, lymphatic

Content: genes co-expressed with the factor in samples of this tissue

Co-expressed genes (300):
CDC37P1, AC254952.1, MLNR, PIGFP1, C16orf78, RP11-570J4.2, SLC25A6P4, RP11-480O10.2, AK4P5, KRTAP8-1, CNOT4P1, MTND3P6, SNRPEP3, KRT18P3, NEK4P3, ZNF735, EIF4BP8, CYP2C59P, RFPL4AP7, OR8D4, COX6A1P3, RP3-455H14.1, NF1P7, OR11N1P, RP5-1053E7.3,
PGBD4P2, OR6C7P, RP11-305L7.5, CTBP2P7, DUSP21, DPRXP5, MTATP6P4, DHH, FAM231C, RPL36AP6, IPMKP1, NCOR1P3, MTND4P2, KRT8P1, RP11-432M8.9, RP11-417D4.1, LL22NC03-22A12.12, RP11-521C20.1, RP11-74D3.2, DUX4L29, PPP1R26P4, FGFR3P5, RP11-302F12.2, RP11-751K21.1, CATSPERT,
ADAM20P3, OR2A3P, RP11-566F5.2, RP11-322E11.1, NUTF2P4, RFC5P1, PRR23B, MTCO3P4, RP11-555H23.1, RP5-1119A7.11, NEK4P2, AF238380.8, RP11-52M17.1, UBE2WP1, RP11-747H12.7, MTCO2P8, CTD-2224J9.7, HMGN2P24, RP11-158I3.1, LIM2, RP11-446P9.1, RP11-313I2.10, HSPE1P8, RP11-414H17.2, PSMC1P6,
AKR1B1P6, AC098831.4, SAA3P, ACTG1P13, RPL23AP36, RPS3AP50, RP11-119H12.5, MED15P7, SLC9A3P2, BCRP6, MTATP6P16, PABPC1P8, EIF4E2P2, PRR32, TRIM64C, RP3-445O10.1, MTCO3P28, FOXN4, RP11-972L6.2, OR7E36P, KNOP1P5, BMS1P19, RP13-39P12.2, ATP5MFP3, DUX4L46,
NUTF2P2, KRTAP9-9, SRP68P2, RP11-131O15.2, NDUFAF4P2, AC026271.5, DUXAP3, RP11-363G10.3, CICP20, CCNYL3, RP5-934G17.6, DGAT2L6, ZSCAN5DP, PRR25, RP11-267D19.2, IGLVIVOR22-2, RP11-58K22.2, MRPL42P6, RP11-326L17.1, FAM53A, SETP12, SLC25A20P1, USP17L15, CCNQP1, CTD-2410N18.1,
RP11-561N12.6, RP11-536P16.2, RP11-2C24.5, OR13J1, AC092106.1, RP11-754I20.1, UQCRC2P1, AC008065.1, RP1-128O3.6, RP11-342M1.6, RP11-410C4.1, RP11-379F4.1, CLNS1AP1, RP5-1174J21.2, RP11-244K5.6, PABPC1P13, CH507-254M2.5, RP4-740C4.5, CTD-3092A11.3, FAM90A25P, SLC39A13, GLT6D1, BRD9P2, RP11-641C17.1, AP001187.11,
ARMC8P1, RP11-479F13.1, METTL24, CAP1P2, REXO1L12P, PIGZ, KRTAP10-5, CNGA2, ZNF602P, MN1, RP11-267J23.4, BAK1P2, MARVELD1, RP11-713H12.1, A4GNT, AC254560.1, PPT2, WFDC13, RP11-550C4.4, ABC7-42391500H16.4, RP11-831H9.11, KLF18, SPATA31H1, TMEM74, LSM3P4,
SLC25A43, RNF17, AC005237.2, RP11-738O11.13, RPL32P28, NPM1P30, TRIM51CP, RBMS2P1, VIM, RHBDF1, TRGVB, SYDE1, PRRT1, GYG1P2, RP11-428G5.1, RP11-325E14.5, MCU, ARAP3, CTAGE1, CTAGE10P, SGK1, ANKRD13B, RP5-854E16.2, AC234582.2, RP11-254A17.1,
CAPN2, PDZPH1P, RP11-167N4.4, AC105342.1, BTF3P4, AC005300.5, CH17-64J14.6, PCDHGC3, AC068137.13, GGT8P, NEPNP, DGKZP1, AMD1P2, RPS26P15, CBARP, MTND6P3, PKDREJ, SLC16A8, PYGB, RPSAP54, RP11-690C23.5, POLR2MP1, AC018463.5, FBLIM1, ANXA2P1,
C8orf48, PCDHA8, FOXC2, RPL29P19, RP11-529A4.4, CAMKV, HIPK4, RPL7AP8, RP4-560B9.6, RP11-434C1.4, RIIAD1, TIMP2, RPL24P8, FAM81B, CYCSP39, MET, KCNJ12, CTD-2515H24.1, RP11-412B14.2, PARVA, RP4-673D20.6, AE000660.4, SHC1, DIRAS3, WLS,
TRIP6, NRSN2, DAP, BPIFB4, RP11-254G11.1, VAMP3, RP11-690C23.3, ATP5MC1P6, LRP11, POPDC3, C1GALT1C1L, MRRFP1, POGLUT3, RP11-272G22.2, HNRNPA3P16, TNFRSF12A, RPS26P4, BMP1, VAT1, CAVIN1, AK2P2, RP11-64K12.1, RTN4, PPP2CB, OR7E83P,
PIP5K1C, CLIC4, RTN3P1, SAXO2, RP11-57C13.5, NF1P8, RP11-417L14.1, ZNF670, ST13P10, AGRN, ANO7L1, DYNLT5, PHLDA2, TXNP1, NR2F1, ITGA3, UCHL1, NLGN2, RPL7P31, SLC66A1LP, RP11-481H12.1, XXYAC-YRM2136_A.2, CAVIN3, PDLIM4, DNM1P28
